Organism: Caenorhabditis elegans
Source: Gene Ontology annotations
Aspect: biological process
Further genes annotated only to more specific terms: 1045
Evidence codes: IEA electronic annotation

Genes annotated directly: involved in, IEA (62):
cul-3, klp-4, pdk-1, mig-6, sut-6, tag-68, hsp-60, wts-1, qua-1, wrt-6, grd-2, nbs-1, unc-119, mab-9, cdc-42, daf-14, let-363, smg-1, bli-3, chk-2, Y55D9A.2, unc-116, sym-1, let-4, wrt-1,
C34E11.2, sma-2, F14B4.1, gldi-3, Y53G8AL.1, vps-34, dcr-1, duox-2, wrt-4, gon-1, pak-2, ceh-16, mcrs-1, ZK632.2, dys-1, afd-1, mrck-1, max-2, che-3, pifk-1A, chkr-2, lrp-1, pmlr-1, piki-1, unc-104,
btbz-2, ced-4, age-1, wrt-8, madd-4, hbl-1, lin-29, klp-6, slmp-1, eor-1, smp-1, daf-8

GO term: animal gross anatomical part developmental process
A developmental process whose specific outcome is the progression of a gross anatomical part of an animal over time from an initial condition to a later condition.
Identifier: GO:0160108
Parent terms: is a anatomical structure development
Child terms with annotated genes: larval development (350); ectoderm development (3); nervous system development (351); central nervous system development (27); endoderm development (25); mesoderm development (23); metamorphosis (1); epidermis development (26); embryo development ending in birth or egg hatching (291); spinal cord development (1); ventral spinal cord development (1); nerve development (4); collagen and cuticulin-based cuticle development (50); animal organ development (300); digestive tract development (86); appendage development (1); sensory system development (4); digestive system development (86); head development (12); epithelium development (74); pharynx development (46); mesenchyme development (1); muscle tissue development (1); muscle structure development (94); circulatory system development (1)
